# male somatic sex determination (GO:0019102)

Organism: Mus musculus
Source: miEAA, GO Annotations indirect mature

microRNAs (1):
mmu-miR-503-5p
